GO term: pre-mRNA 3'-splice site binding
Species: Candida albicans SC5314
Database: Gene Ontology annotations
Description: Binding to a pre-mRNA 3' splice site sequence.
Identifier: GO:0030628
Synonyms: pre-mRNA 3' splice site binding
Parent terms: is a pre-mRNA binding
Aspect: molecular function
Evidence codes: IBA biological aspect of ancestor; IEA electronic annotation

Genes annotated directly (4):
- CAALFM_C104990CA (uncharacterized protein): enables, IBA
- MUD2: enables, IBA
- SLU7 (mRNA splicing protein): enables, IEA; IBA
- TRY2 (Try2p): enables, IBA
